Y79
Homo sapiens, Harmonizome dataset DepMap CRISPR Gene Dependency

Link: https://depmap.org/portal/cell_line/ACH-001295
Set type: cell line
Association: gene-cell line associations by sensitivity of cell line to gene knockdown
Measurement: relative cell proliferation

Genes (230):
CFAP53, PSTPIP2, ACAA2, ARK2N, LHX3, ISL2, MYO5B, OTX2, NEUROD1, OTP, STMN1, AGPAT5, SALL1, PRDX6, MAN1A2, MAP2K6, ARMS2, ROCK2, STX12, SEC24C, BABAM2, DLL3, RALA, LEFTY1, MYCN,
MLLT1, GALNT6, LRP8, PIP, GPR6, HRH4, CPNE7, CSRNP1, DUS3L, ZNF674, CUEDC1, HSPB8, ATF5, KRTAP10-11, MNMIP1, TCF12, FAM167A, PTBP2, PRRT4, MEX3C, EOLA1, MED13, SLAMF7, SLC35A2, KAT14,
NLK, C1QTNF3, DNMT3A, PRR30, MCEMP1, COL6A2, SFMBT2, SIVA1, EGLN2, UBE3D, RAD51B, EXO1, UGT2B7, SECISBP2, WDR86, TG, LDB3, MAZ, KIF22, PTP4A3, CAPN9, SLX9, KRTAP10-1, SLC16A1, TUBB2A,
PRB2, VENTX, PFKL, CCDC144A, FIBIN, TNF, SEPHS1, FANCE, SPDYE4, VPS37C, TP53I3, STEEP1, LHX8, QRFP, SLC51B, TSC22D3, CORT, UIMC1, MAGEA4, MGAT1, LDB1, MCRIP2, IFRD1, ZNF71, GPRC5C,
IQGAP3, SFTPA2, ERCC4, BCOR, KRTAP10-2, ICAM2, CLU, DYRK1A, FAAP24, OGFOD3, CLEC18A, PYGL, FARP1, SDC1, OR13C4, HELQ, SAPCD1, PADI4, SLC12A5, ZNF396, IFT122, MEX3B, MEF2A, AP3S1, SPIRE1,
RCOR2, C1QTNF2, H1-4, DIAPH3, MDM4, TLX2, ZC3H4, SELENOO, CIP2A, TMUB1, H2AC1, SCLY, ZNF169, DNAJC19, FANCA, USP17L13, OCSTAMP, TRPM2, RHBDF2, ITGB2, ADD1, PSMB10, CPQ, RXRG, ACOT4,
MX2, DDX1, MAMLD1, C1orf35, CR1L, DCDC2, SFR1, CEP55, ATAD3B, DCAF6, CHRM3, PGM5, OGA, TCP10L, UCN2, MYH10, CHD1, CANT1, DCLRE1C, IFNA21, GMEB2, SRRM4, H4C9, CTBP2, EMC6,
PCBP3, KCNJ4, RENBP, SEMA3F, ZNF133, PMEPA1, LYRM9, KIR2DL1, APLP1, PRG3, MXRA7, OR2B11, SHANK1, WNT3A, KIAA0319L, CSDC2, ZNF253, SEC31A, LATS2, EMP2, H3C1, ROCK1, CEP131, PIGB, KRTAP5-1,
TRAPPC6B, CDH20, GGTLC1, ZBTB18, USP35, XRCC4, PPP6R2, PRSS50, HTR3D, SIAH3, FHL2, SLC31A1, RNF43, ARMC12, HK2, EFR3B, PRAMEF20, TPM2, PLG, OR2L5, OR2T8, ZNHIT1, FHOD3, POMT2, OR2T35,
CHRFAM7A, SLC30A9, OLFML3, ZBTB5, NCR2
